Organism: Rattus norvegicus
Source: miEAA, GO Annotations indirect mature

microRNAs (2):
- rno-miR-34a-3p
- rno-miR-34a-5p

microRNA set: atrioventricular node development (GO:0003162)
